Organism: Homo sapiens
Source: Harmonizome
Protein domains predicted for gene products based on sequence similarity to known domain signatures

CAP, conserved site, C-terminal: CAP1, CAP2
CTF transcription factor/nuclear factor 1, DNA-binding domain: NFIA, NFIB, NFIC, NFIX
Glial cell line-derived neurotrophic factor receptor, alpha 3: GFRA3
Integrin beta-7 subunit: ITGB7
Autophagy-related protein 3, C-terminal: ATG3
Cys/Met metabolism, pyridoxal phosphate-dependent enzyme: CTH
Glycerol-3-phosphate dehydrogenase, NAD-dependent, eukaryotic: GPD1, GPD1L
Transcription factor TFIIB, cyclin-like domain: BRF1, GTF2B
CARG-binding factor, N-terminal: HNRNPAB, HNRNPD
Melanocyte-stimulating hormone receptor: MC1R
Transient receptor potential channel, canonical 6: TRPC6
Succinate dehydrogenase/fumarate reductase flavoprotein, catalytic domain: SDHA
Alpha-ketoglutarate-dependent dioxygenase FTO, C-terminal: FTO
Meiotic recombination, Spo11: SPO11
Ubiquitin-like protein Atg12: ATG12
Dedicator of cytokinesis C/D, N-terminal: DOCK10, DOCK11, DOCK6, DOCK7, DOCK8, DOCK9
RmlD-like substrate binding domain: MAT2B
Cyclin-O: CCNO
Aldehyde dehydrogenase: ALDH16A1
M-phase-specific PLK1-interacting protein-like, vertebrate: MPLKIP
Caprin: CAPRIN1, CAPRIN2
Peroxidasin-like protein: PXDNL
Mastermind-like domain-containing protein 1: MAMLD1
Protein of unknown function DUF4514: TMEM273
GAS2-like protein 3: GAS2L3
Peptidoglycan recognition protein, PGRP-S: PGLYRP1
Zinc finger, U1-C type: SNRPC, WBP4, ZMAT5
Centriole, cilia and spindle-associated protein: CCSAP
Thiamine pyrophosphate enzyme, N-terminal TPP-binding domain: HACL1, HACL2
Pyrroline-5-carboxylate reductase, dimerisation domain: PYCR1, PYCR2, PYCR3

Collection: InterPro Predicted Protein Domain Annotations
